tRNA (m7G46) methyltransferase complex
Saccharomyces cerevisiae S288C, Gene Ontology annotations

A protein complex involved in the catalysis of the formation of the modified nucleotide 7-methylguanine (at position 46 in certain tRNAs, such as tRNA(phe) and tRNA(met). In yeast, it is a heterotetramer of two subunits, Trm8 (catalytic) and Trm82 (WD repeat).

Identifier: GO:0106143
Synonyms: Trm8-Trm82 complex; tRNA (m7G46) methyltransferase; tRNA m7G methylation complex
Parent terms: is a tRNA methyltransferase complex
Aspect: cellular component
Evidence codes: IDA direct assay; IEA electronic annotation

Genes annotated directly (2):
- TRM8 (tRNA (guanine46-N7)-methyltransferase): part of, IDA PMID:12403464; IDA PMID:17382321; IDA PMID:18184583; IEA
- TRM82 (Trm82p): part of, IDA PMID:12403464; IDA PMID:17382321; IDA PMID:18184583
